Organism: Homo sapiens
Source: Harmonizome dataset HMDB Metabolites of Enzymes
Set type: metabolite
Association: protein-metabolite associations by manual literature curation
Measurement: association by literature curation

Genes (34):
- PNLIP (pancreatic lipase)
- DGAT2 (diacylglycerol O-acyltransferase 2)
- APOB (apolipoprotein B)
- APOE (apolipoprotein E)
- LIPG (lipase G, endothelial type)
- MOGAT1 (monoacylglycerol O-acyltransferase 1)
- PNPLA4 (patatin like domain 4, phospholipase and triacylglycerol lipase)
- P4HB (prolyl 4-hydroxylase subunit beta)
- APOA1 (apolipoprotein A1)
- APOA4 (apolipoprotein A4)
- LIPC (lipase C, hepatic type)
- CD36 (CD36 molecule (CD36 blood group))
- MOGAT2 (monoacylglycerol O-acyltransferase 2)
- LIPF (lipase F, gastric type)
- LIPA (lipase A, lysosomal acid type)
- MOGAT3 (monoacylglycerol O-acyltransferase 3)
- LPL (lipoprotein lipase)
- MTTP (microsomal triglyceride transfer protein)
- CPT2 (carnitine palmitoyltransferase 2)
- APOA5 (apolipoprotein A5)
- DGAT1 (diacylglycerol O-acyltransferase 1)
- CETP (cholesteryl ester transfer protein)
- CPT1B (carnitine palmitoyltransferase 1B)
- SLC27A1 (solute carrier family 27 member 1)
- APOC3 (apolipoprotein C3)
- LIPE (lipase E, hormone sensitive type)
- MGLL (monoglyceride lipase)
- PNLIPRP1 (pancreatic lipase related protein 1)
- CPT1A (carnitine palmitoyltransferase 1A)
- CEL (carboxyl ester lipase)
- PLB1 (phospholipase B1)
- CES1 (carboxylesterase 1)
- PNLIPRP2 (pancreatic lipase related protein 2 (gene/pseudogene))
- PNPLA3 (patatin like domain 3, 1-acylglycerol-3-phosphate O-acyltransferase)

Set: TG(18:2(9Z,12Z)/20:5(5Z,8Z,11Z,14Z,17Z)/22:6(4Z,7Z,10Z,13Z,16Z,19Z))
Link: http://www.hmdb.ca/metabolites/HMDB52799
